BRD3OS (Homo sapiens): relations recorded in curated interaction databases

BRD3OS interacts with TRIM25 (BioGRID) [PMID 29117863].